GO term: cardiac pacemaker cell differentiation
Species: Macaca mulatta
Database: Gene Ontology annotations
Description: The process in which a relatively unspecialized cell acquires specialized features of a pacemaker cell. Pacemaker cells are specialized cardiomyocytes that are responsible for regulating the timing of heart contractions.
Identifier: GO:0060920
Parent terms: is a cardiac muscle cell differentiation
Child terms with annotated genes: sinoatrial node cell differentiation (5); atrioventricular node cell differentiation (3); cardiac pacemaker cell development (7); cardiac pacemaker cell fate commitment (2)
Aspect: biological process
Evidence codes: IEA electronic annotation

Genes annotated directly (1):
- SHOX2 (SHOX homeobox 2): involved in, IEA

Further genes annotated to more specific terms (7):
- BMPR1A (bone morphogenetic protein receptor type 1A)
- ISL1 (ISL LIM homeobox 1)
- MAML1 (mastermind like transcriptional coactivator 1)
- MESP1 (mesoderm posterior bHLH transcription factor 1)
- TBX18 (T-box transcription factor 18)
- TBX3 (T-box transcription factor 3)
- TBX5 (T-box transcription factor 5)
